Set: PMC6726696-CAS-110-2960-s009.docx-0-down-regulated N 64 1
Species: Homo sapiens
Database: Enrichr library Rummagene signatures
Study: PMC6726696
Set type: gene sets mined from supplementary tables of open-access papers
Resource: https://rummagene.com/

Labelled down (11):
- FGFR2 (fibroblast growth factor receptor 2)
- XRRA1 (X-ray radiation resistance associated 1)
- TLCD4 (TLC domain containing 4)
- CCDC7 (coiled-coil domain containing 7)
- SLC9A1 (solute carrier family 9 member A1)
- KALRN (kalirin RhoGEF kinase)
- AOC2 (amine oxidase copper containing 2)
- PDLIM2 (PDZ and LIM domain 2)
- TMEM59L (transmembrane protein 59 like)
- NEUROD2 (neuronal differentiation 2)
- ZFP92 (ZFP92 zinc finger protein)
